PMC10453365__F1
Homo sapiens, Harmonizome dataset PFOCR Pathway Figure Associations 2024

Ethanol Induces Neuroinflammation in a Chronic Plus Binge Mouse Model of Alcohol Use Disorder via TLR4 and MyD88-Dependent Signaling (Pathway Figure Optical Character Recognition, )

Study: PMC10453365
Link: https://pfocr.wikipathways.org/figures/PMC10453365__F1.html
Set type: pathway
Association: protein-pathway associations extracted from figures in published literature
Measurement: association by literature curation

Genes (10):
FOS, IRAK1, IRAK4, IRF3, IRF7, JUN, MT-CO2, MYD88, TLR4, TRAF6
